Organism: Homo sapiens
Source: Harmonizome dataset NURSA Protein Complexes
Set type: protein complex
Association: protein-protein complex associations by identification of protein in complex recovered using IP-MS
Measurement: protein complex by immuno-precipitation followed by mass spectrometry

Genes (172):
ACACA, ACAP1, ACTB, ACTC1, ACTG1, ACTG2, ACTL6A, ACTN4, ADNP, AKAP8, ALYREF, ANAPC1, C4B, CALU, CBS, CCAR2, CCDC112, CDC5L, CKAP5, CLTC, CRBN, CRMP1, CSTA, DARS1, DCD,
DCP1A, DDX17, DDX3X, DDX5, DEK, DHX9, DIDO1, DKC1, DPYSL2, DPYSL5, DSG1, DSP, DYNLL1, EDC4, EEF1A1, EEF1A2, EHBP1L1, EIF4A3, EMSY, EPRS1, ERC1, EVC, FHL2, FIGNL1, FKBPL,
FLNA, FLNB, GAPDH, GAR1, GTF2I, GTF3C5, H2AC8, HCFC1, HDAC1, HNRNPM, HNRNPR, HNRNPU, HRNR, HSD17B4, HSP90AB1, HSP90B1, HSPA1B, HSPA1L, HSPA2, HSPA5, HSPA6, HSPA8, HSPA9, HSPB1, HUWE1,
IARS1, IGFBP3, ILF2, ILF3, ISM2, JUP, KARS1, KDM1A, KDM5A, KIF23, KIF4A, KPNB1, LARS1, LMNA, LMNB1, MAGED2, MAP4, MARS1, MATR3, MDC1, MORF4L1, MTA2, MTF1, MTREX, MYH11,
NACA, NDRG1, NOP56, NOP58, NUMA1, PARP1, PBRM1, PCBP1, PCBP2, PCMTD1, PCNT, PDCD10, PHF12, POLE, PPFIA1, PPFIA2, PPFIA3, PPFIA4, PPP2CA, PPP2CB, PPP2R1A, PPP2R1B, PPP2R5B, PPP2R5D, PUF60,
RAVER1, RBBP7, RBM15, RBMX, RFC1, RFC2, RIF1, RNF40, RPL3, RPL7, RPL8, RPLP1, RPS27A, S100A9, SEPTIN2, SEPTIN9, SF3B3, SFPQ, SIN3B, SMARCB1, TARDBP, TCOF1, TEX9, TKT, TOP1,
TOP2A, TOP2B, TP53BP1, TRIM21, TRIM28, TRIP13, TUBA1B, TUBA1C, TUBA3E, TUBB, TUBB2A, TUBB3, TUBB4B, TUBB6, USP28, VIM, WTAP, XRCC6, YEATS2, YWHAG, ZBTB40, ZNF318

Set: BL4670 (PPP2R5D)
